Kinase: RIPK2 (receptor interacting serine/threonine kinase 2)
Species: Homo sapiens
Database: KEA3, PhosphoNetworks.rawKSI library
Content: substrates found on protein microarrays (PhosphoNetworks)

Substrates (48):
LUZP1, CDKL3, TBC1D10B, CLASRP, ACVR2B, CSNK1G2, DDX19B, PLK1, RAG2, BARX1, ZNF398, AGER, CCM2, FAM110D, TRIP13, NOL7, EXOSC7, PTK2B, GNA12, PLCD4, ULK2, RSBN1, NEK8, BMX, NEUROD1,
CRK, GPATCH2, MAP2K7, DNASE1L3, MYRF, STK16, FGR, NUAK1, WDR45B, PAWR, ACTL6B, PRKCD, MLX, SFMBT1, MAPK8, AGFG2, CSRP3, RPS6KA2, ZHX1, THOC3, TOX, DGCR8, HLCS
